Structure: adrenal gland (part 1 of 5)
Species: Mus musculus
Database: Alliance of Genome Resources curated wild-type expression
Identifier: EMAPA:18426
Parent terms: is a endocrine gland
Child terms with annotated genes: adrenal cortex (149); adrenal medulla (233); adrenal gland capsule (1); adrenal gland X zone (2); nasal gland (24)
Aspect: anatomical structure

Genes expressed here (2570):
- 1700025G04Rik: (TS23, RNA in situ) PMID:21267068
- 1700088E04Rik: (TS28, knock-in reporter) PMID:24194600
- 2210408I21Rik: (TS28, knock-in reporter) PMID:24194600
- 2310061I04Rik: (TS28, RT-PCR) PMID:17431699
- 4930486L24Rik: (TS23, RNA in situ) PMID:21267068
- 4933427D14Rik: (TS28, knock-in reporter) PMID:24194600
- A2m: (TS23, RNA in situ) PMID:21267068
- A4galt: (TS28, knock-in reporter) PMID:24194600
- A530020G20Rik (RIKEN cDNA A530020G20 gene): (TS23, RNA in situ) PMID:21267068
- A830049F12Rik: (TS23, RNA in situ) PMID:21267068
- Aadac: (TS22, RNA in situ) PMID:14681479
- Aard (alanine and arginine rich domain containing protein): (TS28, knock-in reporter) PMID:24194600
- Aars1: (TS22, RNA in situ) PMID:14681479
- Abat: (TS22, RNA in situ) PMID:14681479
- Abca1: (TS28, knock-in reporter) PMID:24194600
- Abca12: (TS22, RNA in situ) PMID:14681479
- Abca3: (TS28, knock-in reporter) PMID:24194600; (TS28, RT-PCR) PMID:16982851
- Abca7: (TS28, knock-in reporter) PMID:24194600; (TS28, northern) PMID:11435699
- Abcb1a (ATP-binding cassette, sub-family B member 1A): (TS28, RT-PCR)
- Abcb6: (TS28, RT-PCR) PMID:32099945
- Abcb7: (TS28, northern) PMID:9143506
- Abcf2: (TS22, RNA in situ) PMID:14681479
- Abcg1: (TS28, RT-PCR)
- Abcg2: (TS28, knock-in reporter) PMID:24194600
- Abcg4: (TS22, RNA in situ) PMID:14681479
- Abhd2: (TS23, RNA in situ) PMID:21267068
- Abhd8: (TS28, knock-in reporter) PMID:24194600
- Abi1: (TS28, RT-PCR)
- Abitram: (TS28, knock-in reporter) PMID:24194600
- Acaa2: (TS22, RNA in situ) PMID:14681479
- Acad8: (TS22, RNA in situ) PMID:14681479
- Acad9: (TS22, RNA in situ) PMID:14681479
- Acadl: (TS22, RNA in situ) PMID:14681479
- Acadm: (TS22, RNA in situ) PMID:14681479; (TS28, knock-in reporter) PMID:24194600
- Acadsb: (TS22, RNA in situ) PMID:14681479; (TS23, RNA in situ) PMID:21267068
- Acadvl: (TS22, RNA in situ) PMID:14681479
- Acap1: (TS28, knock-in reporter) PMID:24194600
- Acat2: (TS28, knock-in reporter) PMID:24194600; (TS22, RNA in situ) PMID:14681479
- Acd: (TS28, RT-PCR) PMID:15537664; (TS27, RT-PCR) PMID:15537664
- Ace: (TS28, knock-in reporter) PMID:24194600; (TS28, RT-PCR)
- Ache: (TS28, RT-PCR)
- Ackr4: (TS28, RT-PCR)
- Acly: (TS22, RNA in situ) PMID:14681479
- Aco1 (aconitase 1): (TS22, RNA in situ) PMID:17626619; (TS22, RNA in situ) PMID:14681479
- Aco2: (TS22, RNA in situ) PMID:17626619
- Acot2: (TS22, RNA in situ) PMID:14681479
- Acox1: (TS25, RT-PCR) PMID:22154759; (TS27, RT-PCR) PMID:22154759; 2 more
- Acsbg1: (TS28, northern) PMID:14516277; (TS28, RT-PCR) PMID:14516277; 1 more
- Acsf2: (TS28, knock-in reporter) PMID:24194600
- Acsl4: (TS23, RNA in situ) PMID:21267068; (TS22, RNA in situ) PMID:14681479
- Acsl5: (TS23, RNA in situ) PMID:21267068; (TS22, RNA in situ) PMID:14681479; 1 more
- Acsm2: (TS28, knock-in reporter) PMID:24194600
- Acss2 (acyl-CoA synthetase short-chain family member 2): (TS22, RNA in situ) PMID:14681479
- Acta1 (actin alpha 1, skeletal muscle): (TS28, RT-PCR)
- Actc1: (TS22, RNA in situ) PMID:14681479
- Actg1: (TS28, knock-in reporter) PMID:24194600
- Acvr1: (TS28, knock-in reporter) PMID:24194600
- Acvr1c: (TS28, knock-in reporter) PMID:24194600
- Acvrl1: (TS28, RT-PCR); (TS28, knock-in reporter)
- Ada: (TS28, RT-PCR)
- Adam21: (TS28, RT-PCR)
- Adam23: (TS28, RT-PCR) PMID:24589776; (TS28, knock-in reporter) PMID:24194600; 1 more
- Adam33: (TS28, RT-PCR) PMID:11897009
- Adamts1: (TS22, RNA in situ) PMID:14681479
- Adamts15: (TS28, knock-in reporter) PMID:24194600
- Adamts4: (TS28, RT-PCR)
- Adamts5: (TS28, RT-PCR); (TS22, RNA in situ) PMID:14681479; 1 more
- Adamts9: (TS22, RNA in situ) PMID:15939373
- Adar: (TS28, knock-in reporter) PMID:24194600
- Adck2: (TS28, knock-in reporter) PMID:24194600
- Adck5: (TS28, knock-in reporter) PMID:24194600
- Adcy1: (TS22, RNA in situ) PMID:14681479; (TS28, knock-in reporter) PMID:24194600
- Adcy2: (TS22, RNA in situ) PMID:14681479
- Adcy3: (TS28, RT-PCR); (TS22, RNA in situ) PMID:14681479
- Adcy4: (TS28, RT-PCR)
- Adcy5: (TS22, RNA in situ) PMID:14681479
- Adcy6: (TS28, knock-in reporter) PMID:24194600
- Adcy7: (TS28, RT-PCR)
- Adcy9: (TS22, RNA in situ) PMID:14681479
- Adcyap1r1: (TS28, knock-in reporter) PMID:24194600
- Adgra1: (TS28, knock-in reporter) PMID:24194600
- Adgrb2: (TS28, knock-in reporter) PMID:24194600
- Adgrd1: (TS23, RNA in situ) PMID:21267068
- Adgre5: (TS28, RT-PCR); (TS28, knock-in reporter)
- Adgrf1: (TS28, RT-PCR) PMID:22837050
- Adgrg6: (TS28, RT-PCR) PMID:21124978
- Adgrv1 (adhesion G protein-coupled receptor V1): (TS28, knock-in reporter) PMID:24194600
- Adh1 (alcohol dehydrogenase 1 (class I)): (TS24, RNA in situ) PMID:8892527; (TS22, RNA in situ) PMID:8892527; 4 more
- Adh5: (TS22, RNA in situ) PMID:14681479; (TS28, knock-in reporter) PMID:24194600
- Adh7: (TS22, RNA in situ) PMID:8892527; (TS22, RNA in situ) PMID:14681479; 2 more
- Adipor1: (TS28, knock-in reporter) PMID:24194600; (TS28, RT-PCR); 1 more
- Adipor2: (TS28, knock-in reporter) PMID:24194600; (TS28, RT-PCR)
- Adissp: (TS28, knock-in reporter) PMID:24194600
- Adk: (TS22, RNA in situ) PMID:14681479; (TS28, RT-PCR)
- Adm: (TS28, RT-PCR) PMID:24123312; (TS28, northern) PMID:9808778; 4 more
- Adora1: (TS28, RT-PCR); (TS28, knock-in reporter) PMID:24194600
- Adora2a: (TS28, RT-PCR)
- Adora2b: (TS28, RT-PCR)
- Adra2a: (TS28, RT-PCR) PMID:22266179
- Adra2b: (TS28, RT-PCR) PMID:22266179
- Adra2c: (TS28, RT-PCR) PMID:22266179
- Aebp1: (TS21, immunohistochemistry) PMID:15749083; (TS22, RNA in situ) PMID:14681479
- Afap1l2: (TS28, knock-in reporter) PMID:24194600
- Aff3: (TS22, RNA in situ) PMID:14681479
- Aff4: (TS22, RNA in situ) PMID:14681479
- Afg1l: (TS28, RT-PCR) PMID:12079282
- Afg2a: (TS28, knock-in reporter) PMID:24194600
- Agpat1: (TS28, knock-in reporter) PMID:24194600
- Agpat2 (1-acylglycerol-3-phosphate O-acyltransferase 2): (TS22, RNA in situ) PMID:14681479
- Agrp: (TS27, RT-PCR) PMID:15537664; (TS28, RT-PCR) PMID:15537664
- Agtr1a: (TS22, RNA in situ) PMID:7731139; (TS28, RT-PCR) PMID:8074205; 1 more
- Agtr1b (angiotensin II receptor, type 1b): (TS28, RT-PCR) PMID:8074205
- Ahcy: (TS22, RNA in situ) PMID:14681479
- Ahcyl2: (TS22, RNA in situ) PMID:14681479; (TS23, RNA in situ) PMID:21267068
- Ahnak: (TS28, knock-in reporter) PMID:24194600
- AI837181: (TS28, knock-in reporter) PMID:24194600
- Aire: (TS22, RNA in situ) PMID:12466854
- Ajap1: (TS28, knock-in reporter) PMID:24194600
- Ak2: (TS28, RT-PCR); (TS22, RNA in situ) PMID:14681479
- Ak3: (TS22, RNA in situ) PMID:14681479
- Akap11: (TS28, knock-in reporter) PMID:24194600
- Akap7: (TS28, knock-in reporter) PMID:24194600
- Akap8 (A kinase anchor protein 8): (TS22, RNA in situ) PMID:14681479
- Akr1a1: (TS28, western) PMID:33549889; (TS22, RNA in situ) PMID:14681479
- Akr1b1: (TS22, RNA in situ) PMID:14681479
- Akr1b10: (TS23, RNA in situ) PMID:21267068
- Akr1b7 (aldo-keto reductase family 1, member B7): (TS22, RNA in situ) PMID:14681479; (TS23, RNA in situ) PMID:21267068; 1 more
- Akr1b8: (TS28, knock-in reporter) PMID:24194600; (TS22, RNA in situ) PMID:14681479; 1 more
- Akr1c18: (TS24, RT-PCR) PMID:25774556; (TS28, RT-PCR) PMID:25774556; 2 more
- Akr1c6 (aldo-keto reductase family 1, member C6): (TS22, RNA in situ) PMID:14681479; (TS23, RNA in situ) PMID:21267068; 1 more
- Akr1d1: (TS28, knock-in reporter) PMID:24194600
- Akt1 (Akt serine/threonine kinase 1): (TS28, RT-PCR)
- Alas1: (TS22, RNA in situ) PMID:14681479
- Alas2: (TS28, RT-PCR)
- Aldh1a1: (TS28, western) PMID:10570467; (TS22, RNA in situ) PMID:14681479
- Aldh1a2: (TS22, RNA in situ) PMID:14681479
- Aldh1a3: (TS28, knock-in reporter) PMID:24194600; (TS22, RNA in situ) PMID:14681479
- Aldh1l1 (aldehyde dehydrogenase 1 family, member L1): (TS22, RNA in situ) PMID:14681479; (TS23, RNA in situ) PMID:21267068
- Aldh7a1: (TS22, RNA in situ) PMID:14681479
- Aldoa: (TS22, RNA in situ) PMID:14681479; (TS22, RNA in situ) PMID:17626619; 1 more
- Aldob: (TS22, RNA in situ) PMID:17626619
- Aldoc (aldolase C, fructose-bisphosphate): (TS22, RNA in situ) PMID:17626619
- Alg10: (TS28, knock-in reporter) PMID:24194600
- Alg11 (ALG11 alpha-1,2-mannosyltransferase): (TS28, knock-in reporter) PMID:24194600
- Alg2: (TS28, knock-in reporter) PMID:24194600; (TS22, RNA in situ) PMID:14681479
- Amer2: (TS22, RNA in situ) PMID:20503382
- Amigo3: (TS28, knock-in reporter) PMID:24194600
- Ampd2: (TS22, RNA in situ) PMID:14681479; (TS28, knock-in reporter) PMID:24194600
- Amy (amylase complex): (TS28, RT-PCR)
- Anapc13: (TS28, knock-in reporter) PMID:24194600
- Anapc15: (TS28, knock-in reporter) PMID:24194600
- Ang: (TS28, knock-in reporter) PMID:24194600
- Ankfy1: (TS28, knock-in reporter) PMID:24194600
- Ankib1: (TS28, knock-in reporter) PMID:24194600
- Ankrd17: (TS28, RT-PCR) PMID:17431699
- Ano1: (TS22, RNA in situ) PMID:14681479
- Anp32a: (TS22, RNA in situ) PMID:14681479
- Anpep: (TS22, RNA in situ) PMID:14681479
- Antkmt: (TS28, knock-in reporter) PMID:24194600
- Anxa11: (TS22, RNA in situ) PMID:14681479
- Anxa5: (TS28, RT-PCR)
- Ap1ar: (TS28, knock-in reporter) PMID:24194600
- Ap1g1: (TS28, knock-in reporter) PMID:24194600
- Ap2m1: (TS22, RNA in situ) PMID:14681479
- Ap3b2: (TS23, RNA in situ) PMID:21267068
- Ap3s2: (TS28, knock-in reporter) PMID:24194600
- Ap4e1: (TS28, knock-in reporter) PMID:24194600
- Apbb1: (TS22, RNA in situ) PMID:14681479
- Apbb2: (TS28, knock-in reporter) PMID:24194600
- Apc: (TS23, RNA in situ) PMID:21267068; (TS28, RT-PCR)
- Aph1a: (TS28, knock-in reporter) PMID:24194600
- Apoa1: (TS28, RT-PCR) PMID:15265030
- Apob: (TS28, RT-PCR) PMID:15265030
- Apobec3: (TS22, RNA in situ) PMID:14681479
- Apoe: (TS28, RT-PCR); (TS28, RT-PCR) PMID:15265030
- Apoo: (TS28, RT-PCR) PMID:32099945
- App: (TS22, RNA in situ) PMID:14681479; (TS22, RNA in situ) PMID:12466854
- Aprt: (TS22, RNA in situ) PMID:14681479
- Aptx: (TS28, knock-in reporter) PMID:24194600
- Aqp1: (TS28, knock-in reporter) PMID:24194600
- Aqp11: (TS28, knock-in reporter) PMID:24194600
- Ar: (TS23, RNA in situ) PMID:9533962
- Araf: (TS28, northern) PMID:1690378
- Arap1: (TS28, knock-in reporter) PMID:24194600
- Arf1: (TS28, knock-in reporter) PMID:24194600
- Arf2: (TS28, knock-in reporter) PMID:24194600
- Arf3: (TS22, RNA in situ) PMID:14681479
- Arg1: (TS28, RT-PCR)
- Arglu1: (TS28, RT-PCR) PMID:30698747
- Arhgap11a: (TS22, RNA in situ) PMID:14681479
- Arhgap23: (TS28, knock-in reporter) PMID:24194600
- Arhgef10: (TS28, knock-in reporter) PMID:24194600
- Arhgef11: (TS28, knock-in reporter) PMID:24194600
- Arhgef12: (TS28, knock-in reporter) PMID:24194600
- Arhgef15: (TS28, knock-in reporter) PMID:24194600
- Arhgef25: (TS23, RNA in situ) PMID:21267068
- Arhgef28 (Rho guanine nucleotide exchange factor 28): (TS28, knock-in reporter) PMID:24194600
- Arid1b: (TS22, RNA in situ) PMID:14681479
- Arid3a: (TS28, knock-in reporter) PMID:24194600
- Arih2: (TS28, knock-in reporter) PMID:24194600
- Arl10: (TS28, knock-in reporter) PMID:24194600
- Arnt: (TS23, RNA in situ) PMID:8589438; (TS23, RNA in situ) PMID:12502753; 7 more
- Arnt2: (TS25, RNA in situ) PMID:12502753; (TS27, RNA in situ) PMID:12502753
- Arpc5l: (TS28, knock-in reporter) PMID:24194600
- Arrb2: (TS28, knock-in reporter) PMID:24194600
- Art1: (TS22, RNA in situ) PMID:14681479
- Art5: (TS23, RNA in situ) PMID:21267068
- Asah1: (TS22, RNA in situ) PMID:14681479
- Asb4: (TS22, RNA in situ) PMID:14681479; (TS23, RNA in situ) PMID:21267068
- Asb8: (TS28, knock-in reporter) PMID:24194600
- Ascc2: (TS28, knock-in reporter) PMID:24194600
- Ascl1 (achaete-scute family bHLH transcription factor 1): (TS21, RNA in situ) PMID:15733675; (TS22, RNA in situ) PMID:14681479; 1 more
- Asf1a: (TS28, knock-in reporter) PMID:24194600
- Ash2l: (TS28, knock-in reporter) PMID:24194600
- Asic4: (TS28, knock-in reporter) PMID:24194600
- Asl: (TS22, RNA in situ) PMID:14681479
- Ass1: (TS22, RNA in situ) PMID:14681479
- Atat1: (TS28, RT-PCR) PMID:23720746
- Atf2: (TS28, knock-in reporter) PMID:24194600
- Atf3: (TS28, RT-PCR)
- Atf5: (TS22, RNA in situ) PMID:14681479
- Atf6b: (TS28, knock-in reporter) PMID:24194600
- Atg101: (TS23, RNA in situ) PMID:21267068
- Atg13 (autophagy related 13): (TS28, knock-in reporter) PMID:24194600
- Atg3: (TS28, knock-in reporter) PMID:24194600
- Atn1: (TS28, knock-in reporter) PMID:24194600
- Atosa: (TS23, RNA in situ) PMID:21267068
- Atp10a: (TS28, RNA in situ) PMID:11015572
- Atp11a: (TS28, RNA in situ) PMID:11015572
- Atp1a1: (TS24, RNA in situ) PMID:8203495; (TS22, RNA in situ) PMID:14681479
- Atp1a2 (ATPase, Na+/K+ transporting, alpha 2 polypeptide): (TS22, RNA in situ) PMID:14681479
- Atp1b1: (TS22, RNA in situ) PMID:14681479
- Atp2a2: (TS28, knock-in reporter) PMID:24194600
- Atp2b3: (TS22, RNA in situ) PMID:14681479
- Atp5f1a: (TS22, RNA in situ) PMID:14681479
- Atp5f1d: (TS22, RNA in situ) PMID:14681479
- Atp5mc3: (TS22, RNA in situ) PMID:14681479
- Atp5mk (ATP synthase membrane subunit k): (TS28, knock-in reporter) PMID:24194600
- Atp5pf: (TS22, RNA in situ) PMID:12466854; (TS22, RNA in situ) PMID:14681479
- Atp5po: (TS28, knock-in reporter) PMID:24194600; (TS22, RNA in situ) PMID:12466854
- Atp6v0c: (TS22, RNA in situ) PMID:14681479
- Atp6v0d1: (TS28, RT-PCR)
- Atp6v1b2: (TS22, RNA in situ) PMID:14681479
- Atp6v1d: (TS22, RNA in situ) PMID:14681479
- Atp6v1e1 (ATPase, H+ transporting, lysosomal V1 subunit E1): (TS22, RNA in situ) PMID:14681479; (TS23, RNA in situ) PMID:21267068
- Atp6v1h: (TS22, RNA in situ) PMID:14681479
- Atp8a1: (TS28, RT-PCR); (TS28, knock-in reporter)
- Atp8b1: (TS25, RNA in situ) PMID:11015572; (TS28, RNA in situ) PMID:11015572
- Atp9b: (TS28, RNA in situ) PMID:11015572
- Atrip (ATR interacting protein): (TS28, knock-in reporter) PMID:24194600
- Atrn: (TS28, knock-in reporter) PMID:24194600
- Atrx: (TS22, RNA in situ) PMID:14681479
- Atxn3: (TS24, immunohistochemistry) PMID:15233999
- Aurka: (TS28, knock-in reporter) PMID:24194600
- Aurkb: (TS28, RT-PCR)
- Avpr1a: (TS28, RT-PCR)
- Avpr1b: (TS28, RT-PCR)
- Axin2: (TS28, knock-in reporter) PMID:24194600
- Axl: (TS28, RT-PCR); (TS28, knock-in reporter)
- Azgp1: (TS28, RT-PCR)
- B3galnt1: (TS28, RT-PCR) PMID:17431699; (TS28, RT-PCR); 1 more
- B3galt2 (UDP-Gal:betaGlcNAc beta 1,3-galactosyltransferase, polypeptide 2): (TS28, RT-PCR)
- B3galt5: (TS28, RT-PCR)
- B3gnt2: (TS28, RT-PCR)
- B3gnt3: (TS28, RT-PCR)
- B830012L14Rik: (TS23, RNA in situ) PMID:21706278
- Bacc1: (TS28, knock-in reporter) PMID:24194600
- Bace2: (TS22, RNA in situ) PMID:14681479; (TS22, RNA in situ) PMID:12466854
- Bach1: (TS28, knock-in reporter) PMID:24194600
- Bad: (TS28, RT-PCR)
- Bag1 (BCL2-associated athanogene 1): (TS28, RT-PCR)
- Bag3: (TS28, knock-in reporter) PMID:24194600
- Baiap2: (TS28, knock-in reporter) PMID:24194600
- Bak1: (TS28, RT-PCR)
- Bax: (TS28, RT-PCR)
- Bbs4: (TS28, knock-in reporter) PMID:24194600
- Bbs7: (TS28, knock-in reporter) PMID:24194600
- Bcar1: (TS28, RT-PCR)
- Bcat2: (TS22, RNA in situ) PMID:14681479
- Bche: (TS22, RNA in situ) PMID:14681479
- Bcl2: (TS28, RT-PCR); (TS28, RT-PCR) PMID:8466531
- Bcl2l1: (TS28, RT-PCR)
- Bcl2l12: (TS28, knock-in reporter) PMID:24194600
- Bcl3: (TS28, knock-in reporter) PMID:24194600
- Bcl6: (TS28, RT-PCR)
- Bcl7b: (TS28, knock-in reporter) PMID:24194600
- Bcs1l: (TS28, knock-in reporter) PMID:24194600
- Bdkrb1: (TS28, RT-PCR)
- Bhlhe22: (TS22, RNA in situ) PMID:14681479
- Bhlhe40: (TS28, knock-in reporter) PMID:24194600
- Bhlhe41: (TS24, RNA in situ) PMID:12175508; (TS23, RNA in situ) PMID:21267068
- Bicdl1: (TS28, knock-in reporter) PMID:24194600
- Bid: (TS28, RT-PCR)
- Birc5: (TS22, RNA in situ) PMID:14681479
- Bltp1: (TS28, knock-in reporter) PMID:24194600
- Bmi1 (Bmi1 proto-oncogene, polycomb ring finger): (TS22, RNA in situ) PMID:14681479; (TS28, knock-in reporter) PMID:24194600
- Bmp4: (TS22, RNA in situ) PMID:14681479
- Bmp6: (TS28, northern) PMID:2734307
- Bmp7: (TS28, northern) PMID:1715687
- Bmp8a: (TS28, RT-PCR)
- Boc: (TS25, RNA in situ) PMID:11891987; (TS28, knock-in reporter) PMID:24194600; 1 more
- Bola1: (TS28, knock-in reporter) PMID:24194600
- Borcs6 (BLOC-1 related complex subunit 6): (TS28, knock-in reporter) PMID:24194600
- Borcs8: (TS28, knock-in reporter) PMID:24194600
- Braf: (TS28, RT-PCR)
- Brca1: (TS22, RNA in situ) PMID:14681479; (TS28, RT-PCR)
- Brca2: (TS28, RT-PCR)
- Brpf3: (TS24, knock-in reporter) PMID:26677226
- Brwd1: (TS22, RNA in situ) PMID:14681479; (TS22, RNA in situ) PMID:12466854
- Bsg: (TS23, RNA in situ) PMID:9639355
- Btbd8: (TS28, RT-PCR) PMID:29262337
- Btf3: (TS22, RNA in situ) PMID:14681479
- Btf3l4: (TS22, RNA in situ) PMID:14681479
- Btg2: (TS28, knock-in reporter) PMID:24194600
- Btg3: (TS22, RNA in situ) PMID:14681479; (TS22, RNA in situ) PMID:12466854
- Btrc (beta-transducin repeat containing protein): (TS28, knock-in reporter) PMID:24194600
- Bub1: (TS23, RNA in situ) PMID:21267068; (TS22, RNA in situ) PMID:14681479
- Bub1b: (TS22, RNA in situ) PMID:14681479
- Bzw2: (TS28, knock-in reporter) PMID:24194600
- C1qtnf3: (TS28, knock-in reporter) PMID:24194600
- C1qtnf7 (C1q and tumor necrosis factor related protein 7): (TS28, knock-in reporter) PMID:24194600
- C1ra: (TS28, knock-in reporter) PMID:24194600
- C2cd2: (TS22, RNA in situ) PMID:12466854
- C3: (TS28, knock-in reporter) PMID:24194600
- C9: (TS28, knock-in reporter) PMID:24194600; (TS23, RNA in situ) PMID:21267068
- C9orf72: (TS28, knock-in reporter) PMID:24194600
- Ca12: (TS22, RNA in situ) PMID:14681479
- Ca15 (carbonic anhydrase 15): (TS22, RNA in situ) PMID:14681479
- Ca2: (TS22, RNA in situ) PMID:14681479
- Cab39l: (TS28, knock-in reporter) PMID:24194600
- Cabp1: (TS28, knock-in reporter) PMID:24194600
- Cacna1b (calcium channel, voltage-dependent, N type, alpha 1B subunit): (TS28, knock-in reporter) PMID:24194600
- Cacna1c: (TS28, RT-PCR); (TS28, knock-in reporter)
- Cacna1d: (TS22, RNA in situ) PMID:19959638; (TS24, RNA in situ) PMID:19959638
- Cacna2d3 (calcium channel, voltage-dependent, alpha2/delta subunit 3): (TS28, RT-PCR)
- Cacnb2: (TS28, knock-in reporter) PMID:24194600
- Cacnb3: (TS28, RT-PCR)
- Cacng3: (TS28, RT-PCR)
- Cacng4: (TS28, knock-in reporter); (TS28, RT-PCR)
- Cadps: (TS28, immunohistochemistry) PMID:15820695; (TS26, western) PMID:15820695; 6 more
- Cadps2: (TS28, RNA in situ) PMID:15820695; (TS26, immunohistochemistry) PMID:15820695; 6 more
- Calm1: (TS22, RNA in situ) PMID:14681479
- Calm2: (TS22, RNA in situ) PMID:14681479
- Calm3: (TS22, RNA in situ) PMID:14681479
- Camk2b: (TS28, RT-PCR)
- Camk2g: (TS22, RNA in situ) PMID:14681479
- Camk4: (TS28, RT-PCR)
- Camta2: (TS28, knock-in reporter) PMID:24194600
- Capn7: (TS28, RT-PCR); (TS28, knock-in reporter)
- Carf: (TS28, knock-in reporter) PMID:24194600
- Cars1: (TS22, RNA in situ) PMID:14681479
- Cartpt: (TS21, immunohistochemistry) PMID:25989220
- Casc3: (TS28, knock-in reporter) PMID:24194600
- Caskin1: (TS28, knock-in reporter) PMID:24194600
- Caskin2: (TS28, knock-in reporter) PMID:24194600
- Casp12: (TS28, knock-in reporter); (TS28, RT-PCR)
- Casp2: (TS28, RT-PCR)
- Casz1: (TS28, knock-in reporter) PMID:24194600
- Cavin3: (TS28, knock-in reporter) PMID:24194600
- Cbfb: (TS22, RNA in situ) PMID:14681479
- Cbr1: (TS22, RNA in situ) PMID:12466854
- Cbr3: (TS22, RNA in situ) PMID:12466854
- Cbx2: (TS28, knock-in reporter) PMID:24194600
- Cbx4: (TS28, knock-in reporter) PMID:24194600
- Ccdc28a: (TS28, knock-in reporter) PMID:24194600
- Ccdc92: (TS28, knock-in reporter) PMID:24194600
- Ccdc93: (TS23, RNA in situ) PMID:21267068
- Cck: (TS28, RT-PCR); (TS28, knock-in reporter) PMID:24194600
- Ccl9: (TS28, RT-PCR)
- Ccm2: (TS22, RNA in situ) PMID:16455310
- Ccn1: (TS22, RNA in situ) PMID:14681479
- Ccn2: (TS24, immunohistochemistry) PMID:18481203; (TS22, immunohistochemistry) PMID:10595311; 1 more
- Ccn4 (cellular communication network factor 4): (TS23, RNA in situ) PMID:21267068
- Ccn5: (TS24, immunohistochemistry) PMID:18481203
- Ccna2: (TS28, RT-PCR)
- Ccnb1: (TS28, RT-PCR)
- Ccnd1: (TS28, RT-PCR)
- Ccnd2 (cyclin D2): (TS22, RNA in situ) PMID:14681479; (TS28, RT-PCR)
- Ccndbp1: (TS28, RT-PCR)
- Ccng1: (TS28, RT-PCR)
- Ccnl2: (TS22, RNA in situ) PMID:14681479
- Ccnq: (TS28, knock-in reporter) PMID:24194600
- Ccnt2: (TS28, knock-in reporter) PMID:24194600
- Ccr2: (TS28, RT-PCR)
- Ccr5: (TS28, RT-PCR)
- Ccrl2: (TS28, RT-PCR)
- Cct4: (TS28, knock-in reporter) PMID:24194600
- Cct8 (chaperonin containing TCP1 subunit 8): (TS22, RNA in situ) PMID:12466854
- Ccz1: (TS23, RNA in situ) PMID:21267068
- Cd2: (TS28, RT-PCR)
- Cd22: (TS28, RT-PCR)
- Cd247: (TS28, RT-PCR)
- Cd248: (TS28, RT-PCR) PMID:11489895
- Cd2bp2: (TS28, RT-PCR) PMID:26082520; (TS28, western) PMID:26082520
- Cd34: (TS23, RNA in situ) PMID:21267068
- Cd38: (TS28, RT-PCR); (TS22, RNA in situ) PMID:14681479
- Cd4: (TS28, RT-PCR)
- Cd40: (TS28, RT-PCR)
- Cd44: (TS28, RT-PCR)
- Cd47 (CD47 antigen (Rh-related antigen, integrin-associated signal transducer)): (TS28, RT-PCR)
- Cd53: (TS28, RT-PCR)
- Cd55: (TS28, knock-in reporter) PMID:24194600; (TS28, RT-PCR)
- Cd7: (TS28, RT-PCR)
- Cd79b: (TS28, RT-PCR)
- Cd81: (TS22, RNA in situ) PMID:14681479
- Cd8a: (TS28, RT-PCR)
- Cd8b1: (TS28, RT-PCR)
- Cdc14a: (TS22, RNA in situ) PMID:14681479; (TS28, knock-in reporter) PMID:24194600
- Cdc25a: (TS24, RNase protection) PMID:7635051; (TS25, RNA in situ) PMID:7635051
- Cdc34: (TS28, knock-in reporter) PMID:24194600
- Cdc42: (TS28, RT-PCR); (TS23, RNA in situ) PMID:21267068; 1 more
- Cdca5: (TS28, knock-in reporter) PMID:24194600
- Cdca7: (TS22, RNA in situ) PMID:14681479
- Cdh1 (cadherin 1): (TS22, RNA in situ) PMID:14681479
- Cdh10: (TS22, RNA in situ) PMID:14681479
- Cdh11: (TS22, RNA in situ) PMID:14681479
- Cdh13: (TS22, RNA in situ) PMID:17953485; (TS22, RNA in situ) PMID:14681479
- Cdh19: (TS22, RNA in situ) PMID:14681479
- Cdh2: (TS22, RNA in situ) PMID:14681479
- Cdh20: (TS22, RNA in situ) PMID:14681479
- Cdh3: (TS22, RNA in situ) PMID:14681479
- Cdh4: (TS28, knock-in reporter) PMID:24194600
- Cdh5: (TS22, RNA in situ) PMID:14681479
- Cdh6: (TS22, RNA in situ) PMID:14681479
- Cdh8: (TS22, RNA in situ) PMID:14681479; (TS22, RNA in situ) PMID:17953485
- Cdk1: (TS22, RNA in situ) PMID:14681479
- Cdk4: (TS22, RNA in situ) PMID:14681479
- Cdk5: (TS22, RNA in situ) PMID:14681479; (TS28, RT-PCR)
- Cdk5r1: (TS22, RNA in situ) PMID:14681479
- Cdk9: (TS28, knock-in reporter) PMID:24194600
- Cdkn1a: (TS28, knock-in reporter) PMID:24194600
- Cdkn1b: (TS21, immunohistochemistry) PMID:11218061
- Cdkn1c: (TS22, RNA in situ) PMID:14681479; (TS21, immunohistochemistry) PMID:11218061; 1 more
- Cdo1: (TS22, RNA in situ) PMID:14681479
- Cdr1os: (TS28, RT-PCR) PMID:29887379
- Cds1: (TS23, RNA in situ) PMID:21267068
- Cebpb: (TS22, RNA in situ) PMID:14681479
- Cebpz (CCAAT/enhancer binding protein zeta): (TS28, RT-PCR)
- Celsr2: (TS28, RT-PCR)
- Cenpo (centromere protein O): (TS28, knock-in reporter) PMID:24194600
- Cenpt (centromere protein T): (TS28, RT-PCR) PMID:15537664
- Cep126: (TS28, knock-in reporter) PMID:24194600
- Cep164: (TS28, knock-in reporter) PMID:24194600
- Cep250: (TS28, RT-PCR)
- Cep57l1: (TS28, knock-in reporter) PMID:24194600
- Cer1: (TS28, RT-PCR)
- Cerk: (TS22, RNA in situ) PMID:14681479
- Cers5: (TS28, knock-in reporter) PMID:24194600
- Cert1: (TS22, RNA in situ) PMID:14681479
- Cfap298 (cilia and flagella associate protien 298): (TS22, RNA in situ) PMID:12466854
- Cfap410: (TS22, RNA in situ) PMID:12466854
- Cfap68: (TS28, knock-in reporter) PMID:24194600
- Cfi (complement component factor i): (TS28, RT-PCR)
- Ch25h (cholesterol 25-hydroxylase): (TS28, knock-in reporter) PMID:24194600
- Chaf1b: (TS22, RNA in situ) PMID:12466854
- Chat: (TS21, RNA in situ) PMID:17017126
- Chd4: (TS28, knock-in reporter) PMID:24194600
- Chga: (TS28, RT-PCR)
- Chgb: (TS26, immunohistochemistry) PMID:10357937; (TS28, RT-PCR)
- Chic2: (TS28, knock-in reporter) PMID:24194600
- Chlsn (cholesin): (TS28, knock-in reporter) PMID:24194600
- Chn1: (TS28, knock-in reporter) PMID:24194600
- Chpt1: (TS28, knock-in reporter) PMID:24194600
- Chrac1: (TS28, knock-in reporter) PMID:24194600
- Chrna2: (TS28, RT-PCR)
- Chrna7: (TS28, knock-in reporter) PMID:24194600
- Chrnb2 (cholinergic receptor nicotinic beta 2 subunit): (TS22, RNA in situ) PMID:14681479; (TS28, knock-in reporter) PMID:24194600
- Chst11: (TS22, RNA in situ) PMID:14681479
- Chst2: (TS22, RNA in situ) PMID:14681479
- Chst3: (TS28, knock-in reporter); (TS28, RT-PCR)
- Chst7: (TS28, northern) PMID:10913333
- Chtf18: (TS28, knock-in reporter) PMID:24194600
- Chuk: (TS28, RT-PCR)
- Cib1: (TS28, knock-in reporter) PMID:24194600
- Cidec: (TS28, RT-PCR)
- Cilk1: (TS28, knock-in reporter) PMID:24194600
- Cited2: (TS22, RNA in situ) PMID:14681479
- Cited4: (TS28, knock-in reporter) PMID:24194600
- Ciz1: (TS28, RT-PCR) PMID:22366453
- Ckap4: (TS28, knock-in reporter) PMID:24194600
- Ckb: (TS23, RNA in situ) PMID:21267068; (TS22, RNA in situ) PMID:14681479
- Clca2 (chloride channel accessory 2): (TS28, RT-PCR)
- Clca3a1: (TS28, RT-PCR) PMID:11483609
- Clca3a2: (TS28, RT-PCR) PMID:11483609; (TS23, RNA in situ) PMID:21267068
- Clcc1: (TS28, knock-in reporter) PMID:24194600
- Clcn3: (TS22, RNA in situ) PMID:7665160
- Cldn12: (TS28, knock-in reporter) PMID:24194600
- Cldn13: (TS28, knock-in reporter) PMID:24194600
- Cldn14: (TS22, RNA in situ) PMID:12466854
- Clec1a: (TS23, RNA in situ) PMID:21267068
- Clgn: (TS28, RT-PCR)
- Cln8: (TS23, RNA in situ) PMID:15826318
- Clpx: (TS28, knock-in reporter) PMID:24194600
- Clspn: (TS28, knock-in reporter) PMID:24194600
- Clu (clusterin): (TS28, northern) PMID:8354695; (TS26, RNA in situ) PMID:8354695; 2 more
- Cluh: (TS23, RNA in situ) PMID:21267068
- Cmklr2: (TS28, RT-PCR) PMID:24589776; (TS27, RT-PCR) PMID:24589776
- Cmpk2: (TS28, knock-in reporter) PMID:24194600
- Cmtr2: (TS28, knock-in reporter) PMID:24194600
- Cnbp: (TS28, RT-PCR); (TS28, knock-in reporter) PMID:24194600
- Cnih1: (TS22, RNA in situ) PMID:14681479
- Cnot1: (TS22, RNA in situ) PMID:14681479
- Cnp: (TS28, knock-in reporter) PMID:24194600
- Cnppd1 (cyclin Pas1/PHO80 domain containing 1): (TS28, knock-in reporter) PMID:24194600
- Cnr1: (TS28, RT-PCR); (TS28, knock-in reporter) PMID:24194600
- Cobll1 (Cobl-like 1): (TS23, RNA in situ) PMID:21267068
- Col18a1: (TS28, knock-in reporter) PMID:24194600; (TS22, RNA in situ) PMID:14681479
- Col1a1 (collagen, type I, alpha 1): (TS22, RNA in situ) PMID:33500353
- Col4a1: (TS28, RT-PCR); (TS22, RNA in situ) PMID:14681479
- Col6a1: (TS27, immunohistochemistry) PMID:8853993; (TS28, northern) PMID:8853993; 4 more
- Col6a2: (TS22, RNA in situ) PMID:12466854; (TS28, knock-in reporter) PMID:24194600
- Commd9: (TS28, knock-in reporter) PMID:24194600
- Comt: (TS28, knock-in reporter) PMID:24194600; (TS22, RNA in situ) PMID:14681479
